Transcription factor: ZBED1 (zinc finger BED-type containing 1)
Species: Homo sapiens
Database: ChEA3 tissue library, lymphatic
Content: genes co-expressed with the factor in samples of this tissue

Co-expressed genes (300):
GLUD1P2, POLDIP2, ALX3, RP11-407P15.1, GPR79P, STRIP1, AC096579.13, RP11-505K9.4, E2F4, CATSPERZ, CSPG4P11, RP11-402G3.3, AC009120.3, CXorf51B, VPS11, RP11-574E24.3, RNY4P13, C16orf82, ABHD16A, AC010547.9, AC004381.8, RPS21P4, PFN1P3, AC005779.2, XX-FW81066F1.2,
RP11-402G3.5, CST13P, CTD-2666L21.1, H2BC1, TSSK1B, MRPL35P3, TUBA3C, TRPC5OS, PPP1R2, HSFY2, HCG27, TRGV1, ZBTB45P1, GS1-259H13.13, RP5-937E21.8, RP11-23J9.6, RP11-382B18.5, RP11-141C7.2, PPP1R2B, NUPR2, BMS1P4, SMURF2P1, AF011889.5, DEFB109D, RP13-33H18.1,
ZNF518A, INHCAP, RP3-511B24.5, RP11-1223D19.1, RP11-111F5.5, OR7E47P, PDZK1P1, SMIM2, ATE1OSP, CCDC196, CD99P1, FIGNL2, RP11-50E11.2, GNRHR, SUGT1P1, ANKRD20A5P, ALG1L2, RP11-84A14.6, CTD-2547E10.6, SPNS1, PPP1R2P1, RP11-123K3.4, RBBP4P2, HCG22, RP11-392E22.5,
ANKRD18CP, ZFP90, RP11-343C2.7, RP11-763B22.3, RP3-461F17.3, NBPF1, ADAM7, OR5BK1P, C6orf47, RP11-690I21.3, CCDC150P1, CSPG4P10, TPTE, AC007875.2, PDXDC1, CTD-2313N18.7, NR2E3, TMEM102, XXBAC-BPG32J3.20, AC016582.2, DEFB109B, SCAMP1, RP11-262H14.11, CSPG4P5, PGBD4P3,
INCA1, PKD1L3, FUT4, RNASE11, BMS1, PFN1P4, RP11-453E17.3, RP11-795F19.5, OR2C3, RP11-128B16.5, PDPK2P, RP1-172N19.1, ENPP7P1, BMS1P7, ARMH4, RP11-55J15.2, LRRC37BP1, RP11-23J9.7, RPL23AP87, ZNF629, RP11-756A22.7, ESRRAP2, RP11-303G3.6, ZFTA, WASHC2EP,
RP11-27I1.4, RP1-302G2.5, MIPEPP3, PFN1P6, CDIPTOSP, SERGEF, TBC1D14, RP11-104G3.2, RP3-465N24.5, RFX4, NKX6-2, RP11-108M9.5, CCDC180, TRIM26BP, PSPC1P1, RP11-885B4.2, LINC00674, GCSHP3, RP11-43F13.1, RPL23AP53, RP11-458D21.5, RP11-369J21.13, AC010980.2, RP11-6B6.3, PARGP1,
FAM238A, FAM236A, MRPS31P4, BMS1P3, GAPDHS, CFAP99, FADD, RP11-343C2.9, AC023908.1, CCDC192, HMGB3P20, NOL12, CH17-478G19.2, BMS1P2, LA16C-306E5.2, RASA4DP, AC000095.12, TDH, CTB-161M19.2, LRRC7, POM121L9P, CCDC179, AC068279.3, CASP8AP2, PTCHD3P1,
SULT1A2, NBPF5P, POLR1HASP, CCDC200, GS1-600G8.4, WASHC2FP, ERVMER34-1, PLA2G15, GFOD3P, RP11-322N21.2, ZC3H10, RP11-73B2.6, ZBTB45, PPP1R9B, MATN1, ULK4P2, RPL23AP34, RP11-69H7.2, RP11-403I13.9, CPT2, ZNF705EP, RP11-249L12.1, SYNJ2BP-COX16, DCP1A, ADRB3,
ZNF710, NPPA, PINK1, FAM187A, IFT70B, PARG, RP11-403I13.4, PAIP2, AC007272.3, RP11-236F9.2, KCNJ13, RP4-614O4.11, AC130709.1, LINC00680, RIOX1, TUBA3E, PDPR, CAPN3, WEE2, SEPTIN14P19, PDPK1, RP11-6L6.2, SEC22B, SRP54-AS1, GPR162,
AC213203.1, THTPA, AC093642.5, CEP164P1, CSNK1G1, RP11-206L10.8, LINC03124, SLC25A51, MRPS31P5, C11orf97, ATG101, TTC36, AC092835.2, ACSM5, ZNF705A, KDM4A, ADAM20P1, TMEM191A, PRM2, BBOF1, SSUH2, PFN1P8, RP11-475I24.9, ST3GAL1P1, RP13-726E6.2,
SLC30A5, ERICH6, JRK, RP1-283E3.4, ZNF550, REP15, RP11-113D6.10, RP11-894J14.5, R3HDM2, RP11-611O2.3, RP1-37E16.12, MDP1, SLC71A3P, RP11-15H20.8, RP11-495P10.10, RP11-295P9.13, FER1L5, RP13-210D15.9, TRGV2, ERMAP, OVCA2, TMEM265, AC092651.1, BEND3P3, AGAP10P,
NSFL1C, CDK3, GS1-114I9.3, OR7E126P, MGAT2, TAS2R1, EIF4ENIF1, SULT1A3, PCBP2, ZDHHC4, MRPL46, BRD3OS, H3P4, GLUD1P3, RP11-346J10.2, SUGT1P3, GOLGA8M, PCBP2P1, RAB28P5, SDHAP1, RP11-74M13.5, NKAPP1, RP11-113C12.4, RP11-697N18.3, TEX21P
